# PLCB2-AS1

Organism: Homo sapiens
Source: Enrichr library lncHUB lncRNA Co-Expression
Set type: genes whose expression correlates most with the named gene across public RNA-seq samples
Resource: https://amp.pharm.mssm.edu/lnchub/

Genes (100):
SPDYE6, DENND4B, TEX52, ITGA4, PEAK3, DOCK8, CD84, BTK, PTPN7, NLRP3, ATP8B4, TMC8, DNAH1, NRROS, SPN, MACROH2A1, BIN2, RIPOR2, IKZF1, PLEK, MYO1F, CSF3R, RASGRP4, RGL4, NLRC3,
PARVG, CEACAM4, DOK3, RGS18, EVI2B, NFE2, RAB44, RASGRP2, GOLGA8K, NUTM2G, EBLN2, AKNA, CARD8, GAB3, PRAM1, FAM78A, C16orf54, NAIP, SEPTIN6, HSH2D, IRAK3, GOLGA8Q, ATG16L2, AGO4, ANKRD44,
TTC24, S100Z, LYL1, INPP5D, CERKL, TSSK4, TRAF3IP3, ITGAL, SPDYE21, OGT, BTBD18, DENND3, ARHGAP9, NPIPB9, FLI1, GOLGA8O, PIK3CG, TEC, CCDC200, MPHOSPH9, CD33, CLEC12B, ARRDC5, TMEM71, P2RY8,
NPIPB8, MIS18BP1, RCSD1, FMNL1, GOLGA8R, MYO1G, ADGRE2, PTPRC, NCKAP1L, CNTRL, FAM186B, P2RX1, GAPT, SEC31B, LINGO3, PIK3R6, C11orf21, RAB37, CLEC12A, FES, LAIR1, TSPAN32, PLCB2, NPIPB5, DOCK2
